Lymphoma, Extranodal NK-T-Cell
Homo sapiens, DisGeNET, all sources

UMLS: C1955906
Class: Neoplastic Process

Score 0.3 or more (3):
CFLAR JAK3 STAT5B

Score below 0.1, mostly text-mined (30):
CD274 TNFRSF8 NCAM1 PDLIM7 ABCB1 ASRGL1 ASPG ARG1 CD3E CD14 CD33 CCR4 DDX3X FUT4 IL17A ITGAM PDCD1 PSMB9 CCL3 SOAT1 STAT3 TNFAIP3 TP53 GNLY MGA
BCOR CREBZF TINAGL1 PDCD1LG2 TMTC3
